Organism: Rattus norvegicus
Source: Rat Genome Database, Mammalian Phenotype annotations

Genes whose perturbation gives this phenotype (1):
- Cp (ceruloplasmin): PMID:31560858

Phenotype: decreased circulating ceruloplasmin level
decreased amount in the blood of any of ceruloplasmin, a ferroxidase enzyme
Identifier: MP:0012661
Parent terms: is a decreased ceruloplasmin level; is a decreased circulating protein level; is a abnormal circulating ceruloplasmin level
